# hMC1R Agonist 1 (acetate)

Organism: Homo sapiens
Source: Probes & Drugs

Targets (4):
- MC1R (melanocortin 1 receptor): cellular pActivity 8.49
- MC3R (melanocortin 3 receptor): cellular pActivity 6.77
- MC4R (melanocortin 4 receptor): cellular pActivity 7.04
- MC5R (melanocortin 5 receptor): cellular pActivity 8.36
